# meiotic strand displacement involved in double-strand break repair via SDSA

Organism: Candida albicans SC5314
Source: Gene Ontology annotations
Aspect: biological process
Evidence codes: IEA electronic annotation

Any meiotic strand displacement that is involved in double-strand break repair via synthesis-dependent strand annealing (SDSA).

Genes annotated directly (1):
- MPH1 (3'-5' DNA helicase): acts upstream of or within, IEA

Identifier: GO:1902346
Synonyms: meiotic strand displacement involved in double-strand break repair via synthesis-dependent strand annealing
Parent terms: is a meiotic strand displacement; part of double-strand break repair via synthesis-dependent strand annealing
